Disease: Chediak-Higashi syndrome
Species: Rattus norvegicus
Database: Rat Genome Database disease ontology annotations
Description: A syndrome characterized by oculocutaneous albinism, immune deficiency, coagulation deficiency and neuropathy and that has material basis in homozygous or compound heterozygous mutation in the lysosomal trafficking regulator gene (LYST) on chromosome 1q42.
Identifier: DOID:2935
Synonyms: Chediak - Steinbrinck anomaly; Chediak-Steinbrinck-Higashi syndrome; CHS; Chédiak-Higashi syndrome; neutropenia and hyperlymphocytosis with large granular lymphocytes; oculocutaneous albinism with leukocyte defect
Parent terms: is a autosomal recessive disease; is a phagocyte bactericidal dysfunction; is a Syndromic Oculocutaneous Albinism; is a Hereditary Autoinflammatory Diseases
Evidence codes: IAGP association of genotype and phenotype; ISO sequence orthology; ISS sequence or structural similarity

Genes annotated directly (30):
- Ap3b1 (adaptor related protein complex 3 subunit beta 1): ISO from ClinVar PMID:24033266
- Card14 (caspase recruitment domain family, member 14): ISO from ClinVar PMID:17576681; ISO from ClinVar PMID:22521419; ISO from ClinVar PMID:24033266
- Cd27 (CD27 molecule): ISO from ClinVar PMID:25741868
- Elane (elastase, neutrophil expressed): ISO from ClinVar PMID:10581030; ISO from ClinVar PMID:25741868
- Hmgcr (3-hydroxy-3-methylglutaryl-CoA reductase): ISO from ClinVar PMID:25741868
- Il1rn (interleukin 1 receptor antagonist): ISO from ClinVar PMID:16519819
- Il36rn (interleukin 36 receptor antagonist): ISO from ClinVar PMID:17576681
- Itk (IL2-inducible T-cell kinase): ISO from ClinVar PMID:17576681; ISO from ClinVar PMID:22289921
- Lpin2 (lipin 2): ISO from ClinVar PMID:10969284
- Lyst (lysosomal trafficking regulator): IAGP PMID:10384041; ISO from CTD; ISO from OMIM; 2 more
- Mefv (MEFV innate immunity regulator, pyrin): ISO from ClinVar PMID:10024914; ISO from ClinVar PMID:10090880; ISO from ClinVar PMID:28386255; 3 more
- Mvk (mevalonate kinase): ISO from ClinVar PMID:10369261
- Nlrc4 (NLR family, CARD domain containing 4): ISO from ClinVar PMID:24033266; ISO from ClinVar PMID:25741868
- Nlrp12 (NLR family, pyrin domain containing 12): ISO from ClinVar PMID:16199547; ISO from ClinVar PMID:24033266
- Nlrp3 (NLR family, pyrin domain containing 3): ISO from ClinVar PMID:11687797; ISO from ClinVar PMID:11992256
- Nod2 (nucleotide-binding oligomerization domain containing 2): ISO from ClinVar PMID:11385576; ISO from ClinVar PMID:11875755
- Prf1 (perforin 1): ISO from ClinVar PMID:10583959; ISO from ClinVar PMID:12060139
- Psmb8 (proteasome 20S subunit beta 8): ISO from ClinVar PMID:24033266
- Pstpip1 (proline-serine-threonine phosphatase-interacting protein 1): ISO from ClinVar PMID:25741868
- Rab27a (RAB27A, member RAS oncogene family): ISO from ClinVar PMID:10835631
- Sgsh (N-sulfoglucosamine sulfohydrolase): ISO from ClinVar PMID:22521419
- Sh2d1a (SH2 domain containing 1A): ISO from ClinVar PMID:11049992
- Slc7a7 (solute carrier family 7 member 7): ISO from ClinVar PMID:10631139; ISO from ClinVar PMID:25741868
- Smchd1 (structural maintenance of chromosomes flexible hinge domain containing 1): ISO from ClinVar PMID:25741868
- Sting1 (stimulator of interferon response cGAMP interactor 1): ISO from ClinVar PMID:17576681; ISO from ClinVar PMID:25741868
- Stx11 (syntaxin 11): ISO from ClinVar PMID:24524345
- Stxbp2 (syntaxin binding protein 2): ISO from ClinVar PMID:19804848; ISO from ClinVar PMID:20798128
- Tnfrsf1a (TNF receptor superfamily member 1A): ISO from ClinVar PMID:10199409; ISO from ClinVar PMID:11443543
- Unc13d (unc-13 homolog D): ISO from ClinVar PMID:10459864
- Xiap (X-linked inhibitor of apoptosis): ISO from ClinVar PMID:25741868
